utilization of phosphorus source: decreased (inorganic phosphate)
Saccharomyces cerevisiae S288C, Saccharomyces Genome Database phenotype annotations

Parent terms: is a utilization of phosphorus source: decreased

Genes whose perturbation gives this phenotype (1):
- ESS1 (peptidylprolyl isomerase ESS1): conditional, classical genetics, permissive temperature (30°C), unable to grow on media containing 5 μM phosphate but can grow on 1 mM Pi; similar results with ess1 PMID:19332564
